Organism: Homo sapiens
Source: ChEA3 tissue library, endocrine glands
Content: genes co-expressed with the factor in samples of this tissue

Co-expressed genes (300):
MTMR3, TCF20, PUM2, TRRAP, DIDO1, CREBBP, SCAF8, PIK3R4, CLEC16A, DYRK1A, PHF8, IQGAP1, TRAPPC10, EP300, ZHX2, FBXO42, PI4KA, SIK3, TLE3, GTF3C1, PPP4R1, PHF2, REST, KDM4C, RYK,
SNX33, SON, RBM33, SPEN, ZNF507, CHD8, KMT2A, NPHP4, RANBP2, ZNF304, SYNJ1, SPTAN1, SEC16A, FAM13B, PDXK, LARP4B, HECTD4, MDN1, ATXN1, TMEM248, HIVEP2, DYNC1H1, TENT2, ARHGEF17, ATRN,
ATXN1L, ZNF740, EPC2, USP34, CDK13, WDFY3, SP1, RREB1, SF3B1, KMT2C, TOB2, HIPK1, DMXL1, AXIN1, NUP98, INO80, CAMSAP2, PRRC2B, AREL1, FBXL3, POGZ, BRD1, APP, MARF1, TGOLN2,
HECTD1, EDEM1, TRPC4AP, TMPPE, PPP6R3, USP32, BICRAL, ZDHHC2, PCM1, WWC2, CTDP1, RABGAP1, UBR3, RFX7, HEG1, MON2, AFF1, PCDHGB7, ZNF17, WWP2, FYCO1, NF1, ABLIM1, MARCHF7, HNRNPLL,
PLXNB2, CNOT1, MPDZ, KIF13A, ZXDC, PPIP5K1, FCHO2, ITPR3, GPHN, FMNL3, ZC3H4, TTC7A, MED13L, ATE1, ACIN1, MCL1, RALGAPB, TSTD2, DDX31, NFAT5, BRWD3, CLIP4, USP9X, ZCCHC14, ITSN2,
KIAA1671, RELCH, PIAS1, NR2C2, DDX17, GPBP1L1, ZBTB7B, VEZF1, AFTPH, GATAD2B, TNKS, KDM6A, MAP3K4, NOTCH2, NFYA, SWAP70, LAMA5, PIP4K2B, KMT5A, RAPGEF2, HUWE1, WAPL, ZBTB7C, ZNF782, DLG5,
SMG6, SMG1P3, GMEB2, TNRC6A, PPP6R2, MYCBP2, ARHGAP21, SETBP1, TNRC18, CICP14, ARHGEF11, SETX, COG3, GBF1, TNRC6C, NFRKB, SKI, EEF2, CEP350, PSAP, SLIT2, ERBIN, PDCD6IP, ZZEF1, CTDSP2,
NUMA1, EP400, USP24, RALGAPA2, DOP1A, PTPRS, UBP1, ACVR1, ADAR, GOLGA4, PHRF1, BIRC6, STAT3, MAML2, RGL4, ZBTB33, WAC, ERCC6, BTBD1, TP53BP1, TXLNA, FNDC3A, COL4A4, ZNF142, MAPK14,
CAPN7, ADD1, GFPT1, DDAH1, MFHAS1, TASOR2, RALGAPA1, ZNF649, ARID1B, TMEM131, MYO9B, OMG, RIPK1, OGT, SOS1, FHIP1A, CHIC1, NIPBL, LRRC47, FHIP2A, VPS13D, GOLGB1, ITPRID2, PLCG1, BLTP1,
NBPF10, KLC1, ZNF516, AFDN, SART3, RAPH1, ANKRD17, PTPN21, HECA, KMT2D, SETD1B, CTNNA1, DENND4C, SNX1, RAPGEF1, SNX19, KLF13, AXIN2, SLC5A3, CMTR2, MEF2A, MFSD6, NOTCH1, CHD6, ALMS1,
PLEKHO2, UBE3A, ZDHHC5, CYTH3, SMG1, CTC-493P15.2, KANSL1, NBR1, VPS13C, JADE1, SNX18, ZNF41, FBXO25, RP11-958N24.1, DOCK3, ATG16L1, TRAK1, FER, GPR107, CDC42BPB, MOB2, CELF1, RNF38, FAM53B, ZBTB40,
ARHGEF34P, MAP3K2, CTNND1, PARP14, UTRN, INTS1, NFXL1, XAB2, KRT18P57, CABIN1, ZFYVE9, UBTF, COL4A3, TRANK1, TRIM33, TRIM5, ZNF460, COPA, SEC24B, NONOP2, SLK, MEF2D, PALS1, DCAF1, MAP3K1

Transcription factor: ZNF592 (zinc finger protein 592)
